Organism: Danio rerio
Source: ZFIN single-gene phenotypes, by affected structure or process
Aspect: zebrafish anatomy

Genes whose perturbation gives this phenotype (2):
- foxi1 (forkhead box i1): (apoptotic process increased process quality) foxi1<m809/m809> ZDB-PUB-030527-21
- sox3 (SRY-box transcription factor 3): (morphology) WT + MO1-sox3 + MO2-sox3 ZDB-PUB-080630-4

Further genes annotated to more specific terms (76):
fbxo5, rpl6, spint2, chsy1, wdr11, bmp7a, zmynd10, rpl35, ttll3, rpl24, ttll6, smad1, rpl11, anos1a, smad5, cldn7b, med13b, ift52, sox2, rplp0, rps3a, trappc14, tp73, rps15, agtpbp1,
mcrs1, rpl38, sp5l, bmp5, neurod4, axin1, sox32, e2f5, foxg1a, marcksl1b, fgf8a, mib1, dnaaf3, iqce, glra4a, rpl36a, agbl5, rps15a, tmem67, lin7c, pacsin1b, prnprs3, fgf10a, fgf3, vdrb,
ift70, dnaaf4, tdgf1, rps29, gata3, rplp2b, bmp2b, rps8a, rpl28, rpl35a, htt, rtn4b, pax8, pax2a, pacsin2, rps19, tcf7l1a, sp5a, ext2, rps3, shox2, mir210, appl2, neurog1, rps4x,
gfi1ab

Phenotype: neurogenic placode
Neurogenic placodes are transient ectodermal thickenings that form at the border of the neural plate and epidermis and give rise to sensory neurons of the cranial ganglia.
Identifier: ZFA:0001309
Synonyms: neurogenic placodes
Parent terms: is a anatomical entity; is a embryonic structure; part of ectoderm
Child terms with annotated genes: olfactory placode (34); epibranchial placode (5); dorsolateral placode (43)
